microRNA set: HDHD5-AS1
Species: Homo sapiens
Database: miEAA, miRTarBase mature

microRNAs (1):
hsa-miR-335-5p
